# PMC11171594__F1

Organism: Homo sapiens
Source: Harmonizome dataset PFOCR Pathway Figure Associations 2024
Set type: pathway
Association: protein-pathway associations extracted from figures in published literature
Measurement: association by literature curation

TLR-mediated signaling (Pathway Figure Optical Character Recognition, )

Genes (19):
- HMGB1 (high mobility group box 1)
- IRAK1 (interleukin 1 receptor associated kinase 1)
- IRAK4 (interleukin 1 receptor associated kinase 4)
- IRF3 (interferon regulatory factor 3)
- IRF5 (interferon regulatory factor 5)
- IRF7 (interferon regulatory factor 7)
- MYD88 (MYD88 innate immune signal transduction adaptor)
- TIRAP (TIR domain containing adaptor protein)
- TLR1 (toll like receptor 1)
- TLR10 (toll like receptor 10)
- TLR2 (toll like receptor 2)
- TLR3 (toll like receptor 3)
- TLR4 (toll like receptor 4)
- TLR5 (toll like receptor 5)
- TLR6 (toll like receptor 6)
- TLR7 (toll like receptor 7)
- TLR8 (toll like receptor 8)
- TLR9 (toll like receptor 9)
- TRAF6 (TNF receptor associated factor 6)

Study: PMC11171594
Link: https://pfocr.wikipathways.org/figures/PMC11171594__F1.html
